FAM47E (Homo sapiens): relations recorded in curated interaction databases

FAM47E interacts with CIDEB (BioGRID) [PMID 32296183]; DCLK1 (IntAct) [PMID 33376131]; MIR9-1HG (BioGRID) [PMID 32296183]; PRMT5 (IntAct/BioGRID) [PMID 33376131]; PTX3 (IntAct) [PMID 33376131]; WDR77 (IntAct/BioGRID) [PMID 33376131].